Organism: Homo sapiens
Source: Enrichr library Azimuth 2023
Set type: marker genes of a cell type
Resource: https://azimuth.hubmapconsortium.org/

Genes (9):
- C11orf97 (chromosome 11 open reading frame 97)
- C12orf75 (chromosome 12 open reading frame 75)
- CD24 (CD24 molecule)
- CFAP90 (cilia and flagella associated protein 90)
- FAM229B (family with sequence similarity 229 member B)
- GSTA1 (glutathione S-transferase alpha 1)
- RP11-295M3.4
- RP11-356K23.1
- TMEM231 (transmembrane protein 231)

Set: Lung V2 (HLCA)-ann Finest level-Multiciliated (Non-Nasal)
